Disease: Choroideremia
Species: Rattus norvegicus
Database: Alliance of Genome Resources disease annotations
Description: An X chromosome-linked abnormality characterized by atrophy of the choroid and degeneration of the retinal pigment epithelium causing night blindness.
Identifier: DOID:9821
Synonyms: CHM; choroideremias; progressive choroidal atrophy; progressive tapetochoroidal dystrophies; progressive tapetochoroidal dystrophy; TCD
Parent terms: is a X-linked monogenic disease; is a choroid disease; is a retinal degeneration; is a Hereditary Eye Diseases
Evidence codes: IEA electronic annotation

Associated genes (2):
- Chm (CHM Rab escort protein): implicated via orthology, IEA based on CHM (Hsa), Chm (Mmu), chm (Dre)
- Chml (CHM like Rab escort protein): implicated via orthology, IEA based on chm (Dre)
